X-linked spermatogenic failure 6
Caenorhabditis elegans, Alliance of Genome Resources disease annotations

A spermatogenic failure characterized by asthenoteratozoospermia with multiple morphologic abnormalities of the sperm flagella that has material basis in hemizygous mutation in the USP26 gene on chromosome Xq26.2.

Identifier: DOID:0070597
Synonyms: SPGFX6; USP26-RELATED CONDITION
Parent terms: is a X-linked monogenic disease; is a spermatogenic failure
Evidence codes: IEA electronic annotation

Associated genes (2):
- C04E6.5 (ubiquitinyl hydrolase 1): implicated via orthology, IEA based on USP26 (Hsa)
- duo-1 (ubiquitinyl hydrolase 1): implicated via orthology, IEA based on USP26 (Hsa)
